5-hydroxymethyluracil DNA N-glycosylase activity
Candida albicans SC5314, Gene Ontology annotations

Catalysis of the removal of 5-hydroxymethyluracil bases by cleaving the N-C1' glycosidic bond between the oxidized pyrimidine and the deoxyribose sugar.

Identifier: GO:0034043
Synonyms: 5-hmU DNA N-glycosylase activity
Parent terms: is a oxidized pyrimidine nucleobase lesion DNA N-glycosylase activity
Aspect: molecular function
Evidence codes: IEA electronic annotation

Genes annotated directly (1):
- NTG1 (bifunctional N-glycosylase/AP lyase): enables, IEA
